Organism: Homo sapiens
Source: Harmonizome
Sets of genes/proteins extracted from pathway figures in research publications using optical character recognition, updated for 2024

APC, BCL2, MT-CO2, CTNNB1, MYC (PMC3208056__F4; Combination of atorvastatin with sulindac or naproxen profoundly inhibits colonic adenocarcinomas by suppressing the p65/Beta-catenin/cyclin D1 signaling pathway in rats (Pathway Figure Optical Character Recognition, ))
APC, CTNNB1, MDM2, MTOR, PTEN (PMC3138675__F2; Molecular mechanisms in hereditary cancer (Pathway Figure Optical Character Recognition, ))
CD14, GSK3B, LYN, MAPKAPK2, RAF1 (PMC1782589__F2; Signalling cascades of the LPS pathway and reported sites of IL-10 intervention (Pathway Figure Optical Character Recognition, ))
APC, CTNNB1, FZD2, GSK3B, WNT11 (PMC1600679__F7; Summary of changes in the Wnt/Beta-catenin pathway in pancreatic adenocarcinoma (Pathway Figure Optical Character Recognition, ))
ARG1, EGF, JAK2, STAT3, TGFA (PMC10979751__F3; Macrophages in osteosarcoma cell proliferation and metastasis (Pathway Figure Optical Character Recognition, ))
IK, KL (PMC1356091__F4; Signal Processing in the TGFB Superfamily Ligand-Receptor Network (Pathway Figure Optical Character Recognition, ))
AR, NOTCH3, SMAD2, SMAD3, SPHK1 (PMC11280205__F5; Mechanism in the development of a higher 2D:4D ratio (Pathway Figure Optical Character Recognition, ))
BAX, BID, NFKB2 (PMC2635020__F1; CATHEPSIN D - MANY FUNCTIONS OF ONE ASPARTIC PROTEASE (Pathway Figure Optical Character Recognition, ))
E2F1, E2F2, E2F3, MYC, MYCN (PMC2769253__F3; MicroRNAs in cancer (Pathway Figure Optical Character Recognition, ))
BAD, BAX, BDNF, ECE1, GSK3B (PMC10376369__F5; Alzheimer’s Disease and Green Tea: Epigallocatechin-3-Gallate as a Modulator of Inflammation and Oxidative Stress (Pathway Figure Optical Character Recognition, ))
APC, CTNNB1, GSK3B, LRP5, LRP6 (PMC11201634__F2; Wnt/Beta-Catenin Signaling Pathway in Pediatric Tumors: Implications for Diagnosis and Treatment (Pathway Figure Optical Character Recognition, ))
RAC1, RHOA, VAT1 (PMC2676316__F2; Isoprenoid Metabolism and the Pleiotropic Effects of Statins (Pathway Figure Optical Character Recognition, ))
CD14, MYD88, RAC1, TIRAP (PMC2685460__F7; Induction of Distinct TLR2-Mediated Proinflammatory and Proadhesive Signaling Pathways in Response to Porphyromonas gingivalis Fimbriae (Pathway Figure Optical Character Recognition, ))
CCL5, IFNG, STAT1 (PMC2963118__F2; HRS cell and its cellular microenvironment (Pathway Figure Optical Character Recognition, ))
JAK2, RBP4, STAT1, STRA6 (PMC11316721__F2; Molecular mechanisms of RBP4 in pancreatic Beta-cell function (Pathway Figure Optical Character Recognition, ))
MYD88, PTEN, TRADD, TRAF2, TRAF5, TRAF6 (PMC2517296__F1; The co-ordinated activation of pro-inflammatory signalling pathways by TLR ligands and the pro-inflammatory cytokines TNFA, IL-1 and IFN (Pathway Figure Optical Character Recognition, ))
BAX, PHLDA1, SOCS2, TP53 (PMC10521506__F10; Milk thistle nano-micelle formulation promotes cell cycle arrest and apoptosis in hepatocellular carcinoma cells through modulating miR-155-3p /SOCS2 /PHLDA1 signaling axis (Pathway Figure Optical Character Recognition, ))
HPX, IMPDH1, NDP, RRM1, TK2 (PMC10942463__F10; Nucleotide metabolism associated with purine and pyrimidine pathways (Pathway Figure Optical Character Recognition, ))
ATM, ATR, HGD (PMC10954797__F2; Graphical representation of stress signal-mediated dysregulation of p53 expression during progression from colitis to cancer (Pathway Figure Optical Character Recognition, ))
AKT1, IGF1, IRS1, PDC, PDK4 (PMC2655379__F8; Potential role for Akt/FOXO signalling in both protein loss and the impairment of muscle carbohydrate oxidation during sepsis in rodent skeletal muscle (Pathway Figure Optical Character Recognition, ))
APC, CTNNB1, GSK3B (PMC2673547__F8; Oncogenic Function of ATDC in Pancreatic Cancer Through Wnt Pathway Activation and Beta-catenin Stabilization (Pathway Figure Optical Character Recognition, ))
BAD, BHMT, CBS, DHFR, MTHFR, MTRR (PMC11174998__F1; One-carbon metabolism (Pathway Figure Optical Character Recognition, ))
CCND1, CDC25A, CDK2, CDK4, SMAD2, SMAD4 (PMC139433__F2; Cell cycle arrest by transforming growth factor (TGF)B and their deregulation in cancer (Pathway Figure Optical Character Recognition, ))
IL13RA1, IL13RA2, LPA, LUM, PC, STAT6 (PMC2659592__F7; Lysophosphatidic Acid Induces Interleukin-13 (IL-13) Receptor A2 Expression and Inhibits IL-13 Signaling in Primary Human Bronchial Epithelial Cells (Pathway Figure Optical Character Recognition, ))
CDK1, CSE1L, RAN, RCC1, TPX2, ZW10 (PMC3064560__F3; Analogue 3 also showed potent antiproliferative activity against the highly invasive non-small-cell lung cancer cell line CL1-5 with an ED50 value of 0.11 µM (Pathway Figure Optical Character Recognition, ))
ADAM19, AR, FLNA, SERPINE2, SPINK1 (PMC2492871__F6; Networks top-ranked by Ingenuity Pathway analysis after knockdown of LSR2 (A-B) (Pathway Figure Optical Character Recognition, ))
AGPAT2, CDA, LPA, TG (PMC2693450__F3; Lipodystrophies: Disorders of adipose tissue biology (Pathway Figure Optical Character Recognition, ))
CCNB1, CCNE1, CDK4, CDK6, CTNNB1 (PMC10751873__F4; CRNDE: A Pivotal Oncogenic Long Non-Coding RNA in Cancers (Pathway Figure Optical Character Recognition, ))
EGFR, GRB2, PDK1, PTEN, SRC (PMC11172074__F1; Effect of miR-21 on the PTEN/AKT Signaling Pathway (Pathway Figure Optical Character Recognition, ))
BCAT2, METTL23 (PMC11356883__F4; Outline of the DTSAs biosynthetic pathway in Dendrobium species (Pathway Figure Optical Character Recognition, ))

Collection: PFOCR Pathway Figure Associations 2024
